# translational initiation (GO:0006413)

Organism: Danio rerio
Source: FishEnrichr library GO Biological Process GeneRIF Predicted zscore
Set type: genes predicted for the term from their co-expression with genes already linked to it

Genes (113):
- prim1 (DNA primase subunit 1)
- mid1ip1l (MID1 interacting protein 1, like)
- kif11 (kinesin family member 11)
- ncapd2 (non-SMC condensin I complex, subunit D2)
- ephb4b (eph receptor B4b)
- tnpo2a (transportin 2a)
- cyp11a1.1 (cytochrome P450 family 11 subfamily A member 1, tandem duplicate 1)
- cdt1 (chromatin licensing and DNA replication factor 1)
- anln (anillin, actin binding protein)
- ncaph (non-SMC condensin I complex, subunit H)
- smyd5 (SMYD family member 5)
- plk1 (polo-like kinase 1 (Drosophila))
- erbb2 (erb-b2 receptor tyrosine kinase 2)
- ttk (ttk protein kinase)
- hells (helicase, lymphoid specific)
- ruvbl2 (RuvB-like AAA ATPase 2)
- cemip2 (cell migration inducing hyaluronidase 2)
- rarab (retinoic acid receptor, alpha b)
- piwil2 (piwi-like RNA-mediated gene silencing 2)
- cdc25b (cell division cycle 25B)
- brca2 (BRCA2 DNA repair associated)
- prpf8 (pre-mRNA processing factor 8)
- elavl1a (ELAV like RNA binding protein 1a)
- cad (carbamoyl-phosphate synthetase 2, aspartate transcarbamylase, and dihydroorotase)
- jmjd6 (jumonji domain containing 6, arginine demethylase and lysine hydroxylase)
- avd (avidin)
- rbpja (recombination signal binding protein for immunoglobulin kappa J region a)
- rad21a (RAD21 cohesin complex component a)
- mkks (MKKS centrosomal shuttling protein)
- rac1a (Rac family small GTPase 1a)
- nolc1 (nucleolar and coiled-body phosphoprotein 1)
- cnp (2',3'-cyclic nucleotide 3' phosphodiesterase)
- ezh2 (enhancer of zeste 2 polycomb repressive complex 2 subunit)
- micall2a (mical-like 2a)
- ajuba (ajuba LIM protein)
- hcfc1a (host cell factor C1a)
- sass6 (SAS-6 centriolar assembly protein)
- ctcf (CCCTC-binding factor (zinc finger protein))
- tor1 (torsin family 1)
- cep72 (centrosomal protein 72)
- sall4 (spalt-like transcription factor 4)
- pou5f3 (POU domain, class 5, transcription factor 3)
- gspt1l (G1 to S phase transition 1, like)
- cnot8 (CCR4-NOT transcription complex, subunit 8)
- asz1 (ankyrin repeat, SAM and basic leucine zipper domain containing 1)
- ctnna1 (catenin alpha 1)
- smad2 (SMAD family member 2)
- sae1 (SUMO1 activating enzyme subunit 1)
- heatr1 (HEAT repeat containing 1)
- sox11b (SRY-box transcription factor 11b)
- uhrf1 (ubiquitin-like with PHD and ring finger domains 1)
- bmp15 (bone morphogenetic protein 15)
- cdh1 (cadherin 1, type 1, E-cadherin (epithelial))
- tbp (TATA box binding protein)
- ruvbl1 (RuvB-like AAA ATPase 1)
- ryk (receptor like tyrosine kinase)
- pip5k1aa (phosphatidylinositol-4-phosphate 5-kinase, type I, alpha, a)
- med24 (mediator complex subunit 24)
- ehd1b (EH domain containing 1b)
- aurkb (aurora kinase B)
- gdf3 (growth differentiation factor 3)
- adar (adenosine deaminase RNA specific)
- ror2 (receptor tyrosine kinase-like orphan receptor 2)
- lpar2b (lysophosphatidic acid receptor 2b)
- akt2 (AKT serine/threonine kinase 2)
- wnt8a (wingless-type MMTV integration site family, member 8a)
- elavl2 (ELAV like RNA binding protein 2)
- racgap1 (Rac GTPase activating protein 1)
- cdk2 (cyclin dependent kinase 2)
- metap2b (methionyl aminopeptidase 2b)
- ctnnb2 (catenin, beta 2)
- hmmr (hyaluronan mediated motility receptor)
- pak4 (p21 protein (Cdc42/Rac)-activated kinase 4)
- smarca4a (SWI/SNF related BAF chromatin remodeling complex subunit ATPase 4a)
- aspm (assembly factor for spindle microtubules)
- top2a (DNA topoisomerase II alpha)
- ccnb1 (cyclin B1)
- aurka (aurora kinase A)
- mthfd1b (methylenetetrahydrofolate dehydrogenase (NADP+ dependent) 1b)
- lbx2 (ladybird homeobox 2)
- nusap1 (nucleolar and spindle associated protein 1)
- cenpw (centromere protein W)
- chd8 (chromodomain helicase DNA binding protein 8)
- unga (uracil DNA glycosylase a)
- dtl (denticleless E3 ubiquitin protein ligase adapter)
- slc2a10 (solute carrier family 2 member 10)
- ssrp1a (structure specific recognition protein 1a)
- fgfr1a (fibroblast growth factor receptor 1a)
- plxnb2a.1 (plexin b2a, tandem duplicate 1)
- akap12b (A-kinase anchoring protein 12b)
- hdac1 (histone deacetylase 1)
- snai1a (snail family zinc finger 1a)
- vangl2 (VANGL planar cell polarity protein 2)
- caprin2 (caprin family member 2)
- wee1 (WEE1 G2 checkpoint kinase)
- tdgf1 (teratocarcinoma-derived growth factor 1)
- drc4 (dynein regulatory complex subunit 4)
- pard6gb (par-6 family cell polarity regulator gamma b)
- irag2 (inositol 1,4,5-triphosphate receptor associated 2)
- smad5 (SMAD family member 5)
- ctsba (cathepsin Ba)
- nucleolin (nucleolin multifunctional protein)
- dvl2 (dishevelled segment polarity protein 2)
- pcna (proliferating cell nuclear antigen)
- snu13b (SNU13 homolog, small nuclear ribonucleoprotein b (U4/U6.U5))
- cdk1 (cyclin dependent kinase 1)
- ccne1 (cyclin E1)
- nanog (nanog homeobox)
- prmt6 (protein arginine methyltransferase 6)
- buc (bucky ball)
- ddx39ab (DExD-box helicase 39Ab)
- fbl (fibrillarin rRNA 2'-O-methyltransferase)
- utp25 (UTP25 small subunit processor component)
